GGA codon-amino acid adaptor activity
Candida dubliniensis CD36, Gene Ontology annotations

A triplet codon-amino acid adaptor activity that recognizes a GGA codon.

Identifier: GO:0033463
Parent terms: is a triplet codon-amino acid adaptor activity
Aspect: molecular function
Evidence codes: ISM sequence model

Genes annotated directly (2):
- tG(UCC)1: enables, ISM PMID:9023104
- tG(UCC)2: enables, ISM PMID:9023104
